# FEZF2 (FEZ family zinc finger 2)

Organism: Homo sapiens
Source: ChEA3 tissue library, innate immunity
Content: genes co-expressed with the factor in samples of this tissue

Co-expressed genes (300):
ZFHX3, ATP7B, HCN1, IGHJ2P, SAMD13, H2AC15, IGHD3-16, PLLP, H2AC20, AC008753.3, IGHJ1P, H4C6, GLRX5, RP11-598D12.5, H4C4, IGHD2-8, SCT, ZNF75A, H1-2, H4C13, TRDV3, H2BC4, HRNR, H2AC19, H3C11,
H1-4, H2AC8, PPEF2, H2AC16, IGHD2-15, H4C11, NRSN1, HOXC12, H1-3, H2AC21, IGHD3-10, PROB1, H4C2, H2BC15, FAM201B, ZFAT, AC018634.9, H4C5, IGHD3-22, RP1-34B20.21, H4C8, DUX4L20, DUX4L22, DUX4L23, DUX4L24,
DUX4L25, H1-5, RP1-85D24.1, SACK1A, SMIM5, STUM, ZNF354B, ANKRD30BL, RP11-466P24.5, CTD-2547E10.6, IGHD3-9, SSTR3, H2BC18, KCNK16, RP5-1092L12.2, CTD-2547E10.3, TXNDC5, DUX4L21, TXNP6, PTCH2, H2BC3, BNIP3P41, LDC1P, H3C13, DUX4L4,
IFNWP5, RP11-17E4.1, C2CD4D, CSKMT, ASAH2B, IFNLR1, ERLN, CYCSP23, WARS1P1, KCNG2, C2orf78, FOXB2, IFNWP18, CLIC3, H3C10, H2BC8, RP11-118M12.1, H2AC7, H2AC17, DNM1P47, NLRP7, IFNA22P, IFNA11P, WNT10A, IFNWP9,
RP11-293A21.2, CNGB3, PTCRA, TSPY4, CLEC4C, SIDT1, ZP1, IGHV3-75, H2BC6, TMC5, RP11-368J21.4, H2BC11, XX-FW81066F1.2, PLCG2, TAF1D, SNX29P1, SLA2, MZB1, RPS6KA4, ADCY9, RP11-1348G14.6, IGHJ1, FIGNL2, CLECL1, NHLRC4,
AKT2, MLECP1, AC005086.3, MRPL51P2, PHB2, IRF7, GALNT3, LRRC26, TTI2, CIB2, WDR38, SP8, C1GALT1P3, H2BC5, LIME1, ITM2C, IFNA2, FUT7, LILRA4, LONRF2P1, GUCY1A1, TMIGD2, RP11-69H7.4, ABHD15, H2BC9,
KLHL33, DUX4L29, SCAND3P1, IKZF2, RP11-26F2.2, H2BC12, RRBP1, ACP4, IFNA8, GMPPB, TLR7, IGLJ5, TRBV1, GZMB, PAIP1, THAP12P5, MAP2K6, OR3A3, PHEX, AL050303.12, CBY2, ITCH, RPL21P119, CDYL, MYCL,
SELENOS, NEK8, TP53TG5, FHIP1A, RBMY2EP, PLAC8, FAABTP, RP11-320N7.1, HM190170.1, ZNF805, CCDC186, FAM53B, OSBPL10, IGLV3-4, RHEX, TRAF4, SH2D7, RP11-558F24.2, SLC15A4, IFNA6, RP11-342F17.1, ZNF736, SEC61B, NGLY1, SPATA24,
LLNLF-191E4.2, USP9YP19, TMX2P1, H2BC21, PAFAH2, PIK3CG, ATP5PD, CTD-2515C13.1, CTC-432M15.3, CARD11, SETX, H2AC14, IFNA7, OFD1, RPS27, ASIP, EXOSC9, IFNA17, OR1D5, RP11-74D7.1, CT47A7, URAD, CT476828.20, LNPEP, PFN3,
CT476828.21, CT476828.5, AC018755.16, MACC1, IL12A, GRAMD1B, IDH3A, MTMR1, AVEN, EPHA2, TDRD1, AZIN2, CDR2, CLIC5, RECQL5, MS4A12, AC008984.6, H2AC4, SLC12A3, KCTD19, GPATCH11, H2BC17, SPCS1, AC138028.1, RELL1,
KCNA5, CD2AP, SMPD3, CCR2, NT5C3A, HAO1, RP11-1036E20.7, H2AC12, TMEM107, CCDC102A, IGHD2-2, RP3-382I10.7, SLC25A47P1, H2BC12L, PRR23B, IGHD3-3, TTC39A, RP1-90J20.10, SMU1, RP11-385J1.3, KDM5A, H2BC10, DSN1, KCTD5, PCED1CP,
OR6T1, PLEKHG6, IFI27, SSR3, TASL, ZNF775, PUS10, KRT18P22, HERPUD1, STEEP1, UQCRBP1, L3MBTL3, IFNE, GUCY2D, RNF115, KHK, RP11-44N21.2, DUSP5, MAN2A1, RP11-506H20.2, PRR25, SLC37A1, ST6GALNAC4, CRELD2, MCCD1
